mercury ion binding
Canis lupus familiaris, Gene Ontology annotations

Binding to a mercury ion (Hg2+).

Identifier: GO:0045340
Synonyms: Hg ion binding; mercury binding
Parent terms: is a transition metal ion binding
Aspect: molecular function
Evidence codes: IEA electronic annotation

Genes annotated directly (2):
- PLSCR1 (phospholipid scramblase 1): enables, IEA
- PLSCR3 (phospholipid scramblase 3): enables, IEA
